GO term: spermine catabolic process
Species: Arabidopsis thaliana
Database: Gene Ontology annotations
Description: The chemical reactions and pathways resulting in the breakdown of spermine, a polybasic amine found in human sperm, in ribosomes and in some viruses and involved in nucleic acid packaging.
Identifier: GO:0046208
Synonyms: spermine breakdown; spermine catabolism; spermine degradation
Parent terms: is a polyamine catabolic process; is a spermine metabolic process
Aspect: biological process
Evidence codes: IBA biological aspect of ancestor; IEA electronic annotation

Genes annotated directly (5):
- PAO2 (polyamine oxidase 2): involved in, IBA; IEA
- PAO1 (polyamine oxidase 1): involved in, IEA
- PAO3 (polyamine oxidase 3): involved in, IBA; IEA
- PAO5 (polyamine oxidase 5): involved in, IEA
- PAO4 (polyamine oxidase 4): involved in, IBA; IEA
